Gene list: SIX5_A549_hg19_2 (part 1 of 2)
Species: Homo sapiens
Database: Harmonizome dataset ENCODE Transcription Factor Binding Site Profiles
Set type: transcription factor binding site profile
Association: gene-transcription factor binding site profile associations by binding of transcription factor near transcription start site of gene in cell line
Measurement: transcription factor DNA-binding by ChIP-seq

Genes (5088):
CACNB3, PHLPP1, NTHL1, POP5, KLF16, THOC3, TMEM184A, SUPT7L, PPP1CC, MIR4426, ZNF710, GTF2A2, SNORD59A, RBBP4, PRKAG1, EXOSC4, SNORD31, SDHAF1, C19orf48P, SLC12A6, MXD1, DLL3, ZNF565, TAF1C, SNHG29,
XPO1, COX7A2L, HDLBP, PIK3R2, KIF3C, EME1, NUDT5, NXT2, ZNF547, ANKS3, GGPS1, SCLY, BCL2L2-PABPN1, MED24, HNRNPAB, RBM4B, HOXC9, PEAK1, DNMT1, RPL13A, MATCAP1, MIR365A, RAD17, TMEM170A, PPIL3,
LMAN2, SHPK, HEXIM1, CYP20A1, HNRNPC, NUP54, ABHD2, ATF4, SNAR-C4, LOC256880, MEF2D, H1-2, GET3, ARHGEF17, ODAD1, ZNF587, ZRANB3, SNORA10, MIR4492, CNPPD1, FZD2, PRH1-PRR4, RNF115, RRAS, BOD1L1,
DYM, DEDD, SLX9, FADD, H2BC11, EIF5B, CYB561D2, CITED2, KLC1, RANBP2, CPPED1, NQO1, RANBP1, TOR1B, COG3, ZNF425, VPS33A, TERF2IP, NUFIP2, CCDC38, GSTA4, CIAO2B, SLX1B, NOL7, NNMT,
EIF3F, STK35, TNFAIP1, KPNA3, SRPRA, ERRFI1, ACSF3, MLEC, ZNF175, EMC3, C2CD3, NICN1, LOH12CR2, PRIM1, RGL1, TGFBR2, SF3B5, WDFY2, HSPD1, H3C13, UCK1, ZNF41, EVI5L, COG8, SNORD34,
PRKAB2, ZNF341, SETD1A, CEP350, CHEK2, RPP38, FAM78A, UBALD1, IFT46, ARB2A, USP35, ZNF862, TRIM46, ARL14EP, KIAA1191, DDIT4, GEMIN7, THAP8, LRPAP1, RNF32, DCLRE1A, MRPS7, TXNRD1, MAT2A, NRAS,
COX19, SRSF4, LETM1, CAMLG, NDUFS6, RTN4, SNORA6, CHCHD6, SERF2, SNORD45A, DECR1, FLAD1, NLE1, HSBP1, FBXO46, SAP130, PDCD10, HSD17B12, TUBA1B, BRIX1, MFSD11, PRKRIP1, ANXA4, NEK11, HIGD2A,
ANTXR1, IER2, CEP120, ZFP30, FRAT2, HSPA6, IFT140, GDF9, TGFBI, NPL, PPM1B, UBAP2, CKLF, SLC22A4, UBE2H, INTS14, HROB, CDK11B, VPS16, POP4, PTCD3, TRAF4, USP31, BABAM2, COPS7A,
GRAMD1A, ZHX1, PRRG2, MARF1, ZNF768, H4C11, IMPACT, MIR4749, TRAPPC4, TMEM79, GUSBP11, CCDC107, DHX8, FIZ1, ALKBH1, FNBP4, SNORD26, MIEF2, PARD6A, PHB1, CNTROB, ABCC2, MRPS35, SLC7A6OS, USP9X,
SNORD12B, ST20-MTHFS, DYRK1B, KAT7, DDX19A, CDON, TSEN34, TAF12, POLG, TAOK1, SCAMP2, DACT3, MED15, CASTOR2, SRRM1, GOLM2, GSTCD, FTL, U2AF2, KLHDC3, SLC35F6, ACTR1A, MICAL2, TMEM41A, TMED7,
BOP1, ARFRP1, SAV1, PRADC1, GTSE1, MZT2A, PTGES3, GAS2L1, INF2, PARN, SLC16A5, GPKOW, ZNF432, TMEM161A, MTIF2, DDIAS, LTA4H, RC3H2, MIR27A, THBD, ATE1, BIRC5, METTL2A, THOC6, SPATS2,
ZC3H10, RPL28, ZNF436, MSL2, KLC4, RHCG, HERC5, PSMC5, NR2F1, SGTA, PGBD4, CLHC1, RAB5IF, EIPR1, TNFRSF10D, MIS18BP1, CIAPIN1, COG7, SEPTIN9, TCIM, RNF216, C5orf22, UFSP1, BUD23, POLDIP3,
H2BC4, ZSWIM8, PTEN, STX16-NPEPL1, ZNF367, EYA3, ADAR, APEX1, MTFR2, MRPS24, GSTO2, COX10, DNAJC18, EMC1, RPS25, LOC648987, CHEK1, LSM7, SNAPC3, B3GALT6, MICALL2, LAMTOR4, TMEM222, MRRF, DPH3,
PIN1, BBIP1, SLC25A25, ARL6IP4, PRKN, ERI2, BMS1P4, ISY1, CHCHD4, LMNB2, C8orf82, HINT1, NUDCD3, YWHAE, SLC33A2, ANKHD1-EIF4EBP3, ZNF26, VRK2, PRPSAP2, ST7L, WDR24, TRAPPC3, TMEM127, IQGAP3, CCDC61,
CLK2, TMEM9B, IWS1, RNF10, TRIM37, CSNK2A1, ENTREP3, ATXN2, STX16, FAM53C, TBC1D31, FANCI, REXO4, ZNF234, NOP2, ANKRD18A, SNAR-A7, TFCP2, R3HDM1, TMT1B, MAN1B1, WDR5, PAK2, MAGOH, TRMT1L,
TNS4, HBQ1, CCNK, BRF2, WTAP, BORCS7, MRM2, LOC100268168, EML6, TBL3, PPCDC, RNH1, MRPL27, TSN, GEN1, MTHFR, DOCK4, PAK4, CFAP95, SETD3, WASHC4, POR, TSNAX, ZSCAN9, SUDS3,
EIF3B, METTL17, HNRNPH3, TSNAXIP1, OST4, SNORD46, EMP3, UFSP2, STK25, STX6, HOXB9, CCDC126, RPL35A, RETREG3, SNX17, TCOF1, UACA, LOC100289561, KCNC3, RBM14, PGP, LAPTM4A, CFDP1, EXOSC1, SARS2,
DAGLB, SLC4A1AP, MST1P2, PRAF2, TUFT1, SMC1A, NOB1, USP1, TRIB1, SYMPK, KANSL2, MRC2, NACA, BLOC1S1, PPIEL, CACYBP, NSFL1C, RPS26, SNRPG, ZNF582, QTRT1, GOLGB1, MDM2, DKKL1, DDX51,
SRSF1, USP30, SOST, DNTTIP2, RPS15A, CYCS, CPSF1, UGGT1, ZUP1, PIKFYVE, PPIG, ARRB2, PNO1, KDM1A, CSAD, KRIT1, DCAF17, UQCC3, MRPL21, PEX1, NEK4, ABRAXAS2, TLE3, EMC6, PNISR,
SCAND2P, H3-3B, CDC42EP4, NFKBIA, TVP23C, CPSF2, DEAF1, SLC35A4, UCHL5, ZFP41, CIRBP, ELP3, SLC39A14, PDE8A, H2BC21, TXN2, SNORD35A, OSGEP, UNC50, SMG6, TRIM16, CENPL, SNORD16, NOL12, PGAP3,
IMP4, H2AX, NUP188, ZNF613, UPF2, MYBL1, ELP5, CASTOR3P, C8G, KCNAB2, ZNF551, UBA1, HMG20A, DGAT1, CYB561A3, SERPINE1, SHARPIN, FYCO1, ZNF317, UBE2V1, BBS4, GFER, RIC8A, METAP1D, NAPEPLD,
ZBTB45, AP5M1, FKBP10, GOSR1, TSC2, POLR3C, ZNF548, ATG16L2, SLC49A4, PROSER3, PDCD11, ZFC3H1, COX6A1, MOB1A, LINC00482, ZNF235, FAM120C, C11orf58, C9orf43, BLOC1S5-TXNDC5, NHLRC2, TSSC4, MAP3K14, TTYH3, ENSA,
MRPL13, DNAJA3, EMC8, LOC100507250, ARHGAP19-SLIT1, SLC25A16, SMOX, NSUN4, C16orf95, TLCD3B, POP7, ZFP36L2, USPL1, ATIC, UBAC1, SFSWAP, RPLP2, PNKP, INPP5K, MIR4482, TTLL11, NDUFC2-KCTD14, GTF2IP1, FCF1, ZNF527,
GCGR, SCAMP3, DCAF13, MZT2B, CLCN6, OGFOD2, CNIH4, MTPAP, ARMC5, WDR45B, CLDN6, CDCA7L, SDF2, SPOP, RABAC1, TFPT, BPGM, SMIM26, ZSCAN20, PLEKHH3, LOC145783, NDUFS4, SNORA57, TNPO2, ANXA2,
RCHY1, CISD3, ZNF335, WWTR1-AS1, NUMBL, SNORA67, MRPL49, SAMD4B, PCBP1-AS1, SMARCD1, ZSCAN22, PTCD2, KLHL20, PRR14, CDK5RAP1, C1RL, LOC100131691, CEP162, STRIP1, DET1, RUVBL1, SNORD42A, SPSB3, AAK1, VPS37B,
RPL19, STRADA, FARSB, NECTIN3-AS1, CTDNEP1, DCDC1, DAZAP2, CCDC88A, CC2D1A, SEPHS2, TMEM259, CHCHD2, INTS2, RPS17, SREK1IP1, C16orf86, VPS45, ARL8B, IPO13, ICE1, YARS1, CAPNS1, TNS2, AMDHD1, EXOSC2,
NEMF, RPP40, BTG1, CKS1B, TWNK, CDC20, ENDOG, PFKFB2, ZNF428, AKIRIN2, KLHL24, GPN3, ERF, SNORA78, MRPL33, AHSA2P, U2AF1L4, ALKBH5, PEX12, ELMOD3, ZNF815P, ZNF350, TNFRSF1A, ACTG1, TUBG2,
GON4L, SURF6, PEX7, WDR90, RBSN, IK, ZNF773, SCN1B, AP3B1, PSMC1, NFX1, UBP1, SNORD44, HARBI1, SPHK1, MCRS1, PHF8, HDAC2, DDX3X, FARSA, C5orf24, DNAJC17, XPOT, ARL6IP1, CDCA8,
CTC1, BAZ1B, MINDY4, DDB1, INTS4, SNORD42B, PDE6D, ACD, GTPBP4, CBR4, LOC100507462, HOXC5, ARAF, RAD18, MIR4470, SKIC3, NDUFA3, GCN1, CCDC117, KMT5A, TIAL1, PTBP1, BUB3, SNX19, NOTCH1,
DHRSX, MAP3K11, CENPP, AP4M1, ZNF805, PSMD13, PLOD3, RBM25, SRSF3, SCO1, SIPA1L3, ACLY, ERBB2, ASXL2, GLYCTK, APLF, DNAJB4, PBRM1, CTSF, TBL1X, SLC4A2, SMC2, TMEM167A, RNPS1, SP1,
CCNL2, MT2A, ELOB, POLM, MIR3175, STX4, ZNF48, ITPRIPL2, EIF2S2, ZMIZ1, SNORA17B, KIF9, PSMD2, SLC68A1, RPL30, ZNF302, ZFP3, FGFR1, TMOD3, FOSL2, AATF, TMEM223, MRPL16, CREBL2, CXXC1,
SETDB1, SMG9, ZNF276, ZNF883, NUDT21, RBM48, ORAI1, IER3, SLIRP-OT1, YLPM1, EOLA2, SNHG4, AP4E1, ARF3, ZNF552, PIP5K1A, IPO4, ACBD5, PHLDA1, ZNFX1, TTC8, ALKBH8, PEMT, LOC100133091, DPP9,
PRMT5, MIR3143, HSPA2, ATL3, HACE1, RBM12, DSTN, USP21, PCIF1, WDR31, PJVK, TRIM23, TAX1BP3, TGOLN2, PNKD, ZNF571, LOC143666, ZNF655, H4C5, SWT1, FUZ, CDC6, THAP2, KATNAL1, KPNA1,
EWSR1, NDC80, H2AC17, WWP2, CFAP418, DDX31, KIF22, GTPBP2, SF3B2, METTL2B, ALG14, PPP5C, ATP5MF-PTCD1, PLK3, TIMM10, OTUD5, VMAC, MAFG-AS1, ST3GAL2, SLC50A1, PGAP2, WRAP53, IL11, CEP89, LOC100506713,
PTPN12, MRPS15, MIR4638, SPRYD4, SNX5, ZZZ3, LOC100133315, SNORD76, HDAC8, UBAP2L, FER, PRDX1, UQCC1, ZNF416, C8orf58, TSSK6, CYREN, CHMP2A, SLC35E3, SNRPB2, TRIP12, ICE2, BNIP2, SUPV3L1, CLK1,
CLUH, HIPK3, STIP1, MORF4L2, METTL21A, STX18, SELENOI, NECTIN2, LOC642361, SPCS1, LENG9, FSD1, POLR2C, LMTK3, ZNF408, LRRC24, SLC2A4RG, TMEM43, CHRAC1, URM1, NME7, UCHL3, SHOC2, PNN, RAB7A,
SGMS1, MIR4740, PUM3, BIVM, NXT1, TTLL4, ZNF646, RPH3AL, TIMM13, SPECC1, SPAG5-AS1, ATP5PO, HNRNPU, H2AC19, C19orf12, PLEKHA1, RBM26-AS1, NFKBIB, TMEM106A, TMTC3, GARS1, DESI2, OGA, USP37, ATP6V0B,
VPS26C, THEM4, MMACHC, SNRPD3, CD55, ATF7, TLN1, TMEM203, ALDH16A1, ARPC4, ISCA1, CCNT2, HNF1B, GTF2H2C, MIR659, ZNF142, NUP133, RAB4B, NCOR1, STAM2, GSK3A, NFAT5, PHAX, MIR3936HG, SBDS,
IMMT, APH1A, NDOR1, ZNF717, CCDC43, SCGB1C1, TLCD1, FLYWCH2, SLX1A-SULT1A3, PAF1, UBE2O, ZNF678, SNORD60, LNPEP, AP5S1, BLM, PPP2R1A, DCAF8, ZNF624, SYNRG, UPF3B, MON1B, PYM1, CLPTM1L, ZNF549,
CLNS1A, TM7SF2, MED6, RPSA, COX8A, MIR663A, MAGOHB, CUL2, SGO2, KDM8, TOR1AIP1, ADPGK, AHCTF1, CMAS, KLHL28, ZBTB6, H3C6, POLR2I, AREL1, MRPL3, SLIRP, FAM216A, BAHCC1, SDCCAG8, DIMT1,
RPTOR, NOS3, NR2C2AP, SULT1A4, HNRNPH1, GSK3B, SOCS4, RPS14, CSKMT, TOR1AIP2, GABARAP, ZNF212, MRPL9, FLNA, SNHG3, ILF3, MRPL1, RPP30, H2AC12, PMS2P2, TEDC1, NOP58, ARL16, TRAPPC9, ZNF605,
SF1, GLTPD2, ZNF524, NOSIP, COL7A1, DMAC2, C4orf46, CDKL3, GARRE1, ACTMAP, HAX1, MCTS1, FTSJ3, USP22, AP1G1, CSNK1G1, TMED7-TICAM2, SF3A2, IRF2BP1, BRD8, VPS28, WDR43, MFN2, SNORD1C, MAPK8IP3,
HDDC3, KARS1, SMARCC2, NMT1, DLAT, TRERF1, MARS1, NFE2L1, TRMT5, NUCKS1, SMARCAL1, PRRC2C, DHRS3, THOP1, POLR2J2, POC1A, ZNF354C, GID4, NPLOC4, FBXL9P, PARK7, DUS3L, CNPY4, INTS1, RSBN1,
SUGP1, RPS27, PLK2, TEAD2, WASH2P, KATNB1, SNAPIN, KCTD11, DAPK3, ADPRM, THEM6, LOC100505549, MKRN3, LOC100288069, RNF130, ZNF586, ATP13A1, OVCA2, DAAM1, SGF29, SLC38A2, AHCYL1, PER1, TMEM17, YARS2,
CC2D2B, ARMH3, HNRNPA2B1, FAAP24, VAMP1, SIRT4, UNC13D, PPP3CB, GMPR2, PCYOX1, CARD8, SNORA16A, CPNE1, ZC3HAV1, PSMD3, NDUFB7, TGS1, CNPY2, SCAMP4, CCZ1B, TMCO1, COX18, MTRFR, CDC45, ST3GAL5,
DERL2, ZNF37A, TYW1B, RPS29, ATP5MK, THAP11, TANGO6, NAGK, HNRNPA0, MIR4521, CDK19, PMS2P1, FAM193B, CACNG8, NRDE2, ZSCAN12, ARID5A, PSMD1, MEN1, AP3S1, SLX1A, ING1, ARFGAP2, UBE2G1, PTK2B,
WAPL, SMU1, SNORA71D, TMEM198B, MRPL19, ZNF581, STAG3L4, BRME1, FBXW5, GPS2, COX11, SNAR-A14, COX4I1, MATR3, TRIB3, CAPN15, REXO1, MNAT1, ZNF8, NDUFB10, ARHGAP27, ZNF789, ACOX1, RBM27, FASTKD4,
MED13, COMTD1, FRAT1, RPS12, UFD1, SUPT5H, LIMD1, TBCD, CYB561, CA11, PTMA, ZNF575, SNAR-C5, PPP1R7, PAGR1, SOS1, HADHB, SRFBP1, DNM1, TIMM44, COPS7B, SLC39A1, RTTN, XPO5, CPSF7,
RNF7, MIR22, MVB12A, MARCHF5, EIF4A1, DERL1, FAHD1, LDAH, LONP2, ZNF284, LOC100507217, NDUFS1, RUMY4, PSMB2, MED25, SREK1, ZBTB7A, TBC1D23, MRPL40, NOTCH2NLA, KBTBD7, WRN, RRM1, CLN3, GABPB2,
ZNF419, SAE1, ANKRD13B, MIR3193, HECTD3, SNORD54, PTPA, MRPL45, UCP2, SNORA61, SNRNP35, POLG2, IL4I1, MIEF1, ASB16-AS1, MAFG, MPC2, NOL9, LRRC41, BOLA1, ZNF16, EXD2, PDAP1, ACBD4, SLF2,
SNORA44, H3P6, IFT74, AIMP2, CELSR3, MBTD1, FBXO33, PEX2, CYSRT1, CAVIN1, CCP110, RPLP0, RPP38-DT, CEP20, LOC100130417, L3MBTL2, RAN, TMEM126B, ACAD10, TOP3A, LRGUK, AP3S2, LOC81691, DTL, SRP54,
HNF1A, EXD3, ZNF17, BTBD10, SNHG6, TMEM102, ZCCHC9, DDX11L2, ATG2A, ETFB, GLO1, TSPAN31, ANKMY2, CDC27, EIF3CL, ZFTRAF1, HES7, MEMO1, REXO2, POLD4, ERCC6L2-AS1, C2orf42, SRSF6, ATP6V1H, PSMA2,
DDX42, GABPB1-IT1, LAMA5, ZNF583, C19orf44, WNK1, ZHX1-C8orf76, PGBD2, DOLK, PGD, NUDT9, BCKDK, CENPE, CYP24A1, COA6, C1orf174, HCFC1R1, SLC25A5-AS1, INKA2, EXOC4, PHB2, SNORA71E, PIGW, COX7B, MIR2861,
CLINT1, MKLN1, FBXL15, RHBDD3, MAU2, P4HB, SCAF11, MIR3655, H2AC14, SELENOW, HMGN4, PPM1D, NOP10, EPOP, HEXA-AS1, PHF12, TMEM69, NAXE, CCND3, PRKAR1A, CLEC16A, TSG101, SENP1, NGRN, RFFL,
SLC39A3, RAB5A, CEP63, WDR53, SNX3, FKBP2, H4C1, C18ORF21, MRPS10, FBXO22, ATP5PD, MIR611, EXOSC6, EEF1AKMT2, RPS2, OTUD4, PSMD4, RAD9B, DRAP1, SNAR-A3, RMND1, SNAR-A11, COX6B1, SERTAD1, NUP42,
SNORD114-27, PPP2R5B, FBXL19-AS1, CHURC1-FNTB, ZNF530, MIR4674, CBLL1, ANKLE2, POGLUT1, MIX23, DHX57, C8orf33, CCDC9, LSM4, CAMTA2, KDM5C, GBA1, RCOR3, NDUFA1, AK9, MCRIP1, SNAR-E, HUS1, TIMM17B, SLC25A51,
TXNDC17, MGST3, ZNF23, GSTP1, ITGB3BP, SLC5A6, APOC1, SLC37A3, UNK, H3-3A, GLRX2, RNF220, CCDC146, TIMM29, ENO3, PCF11, TCIRG1, IFT70B, POLR3F, SSU72, UROD, H3C8, POLR3A, PPIA, MIR4707,
SEPTIN2, SNUPN, WHAMM, GALC, ERP44, HNRNPUL2, ACTN4, MRPL51, MCM3AP, TENT2, B9D1, ATP5PF, RAF1, QRICH1, ATR, SUFU, REEP4, CLP1, ILF2, MRPL12, BORCS6, TMEM95, CSTF3, METTL23, COPS3,
COA8, EIF2B1, ZFP1, LRWD1, PRR13, LOC285074, NCBP3, PPP4R3A, C10orf88, H2AC6, ARHGAP11B, ZNF225, STX8, DPP3, ZNF260, ABCC3, NEK6, GRWD1, ATG13, LRR1, MRPS22, HNRNPA3, MASTL, E2F6, POLR2J4,
BACE1, PRXL2A, ARID4B, PRPF40A, HEMK1, HSPH1, RPL13AP5, METTL3, LIMS1, MIR760, PMVK, RPL27A, SKP2, PAFAH1B3, CHMP6, TAF1B, TMEM167B, FNTA, NRSN2, ENY2, FKBP14, ACBD6, BCL2L1, TDRKH, EIF3M,
NR1H2, UBL5, METTL25B, ARPC4-TTLL3, ALKBH4, UFC1, RPPH1, BRAT1, LARP4, TMA7, CUTA, RPS5, DDB2, ATG5, YIPF4, ZCCHC8, XRCC1, KCTD2, PREPL, RHOT2, FOS, RASSF3, SNAR-A1, GGA1, EIF2B5,
HNRNPLL, AJUBA, SLC29A2, SLC25A3, NUP153, BLOC1S5, HNRNPA1L2, ZCCHC7, CDCA5, TATDN3, ARMC1, MTERF3, MED27, MGC16275, CANX, CCDC121, EIF2A, FAM156A, VMP1, AFG3L1P, SPTLC1, DBP, MAP3K12, NCLN, CKLF-CMTM1,
MRPL53, SAP30, SLC12A4, PMS2P4, LENG1, MTBP, EMG1, OLMALINC, ITGA3, WASH5P, COX15, LOC728554, METTL25, LINC01465, TRAPPC6B, GSE1, SESN1, APBB3, CHCHD5, ZNF623, PSMB4, RAB6A, KAZALD1, SNW1, RPL32P3,
DYNC2I1, TAF9, IGF1R, TXLNGY, CNOT2, ATXN7L3, RBM4, ZNF658, TMEM238, PRPF18, SPEN, TM9SF4, MBD6, BLOC1S1-RDH5, MTREX, ANTKMT, METTL4, NPAS4, NOP14, ITFG2, CALCOCO2, TSC1, CRIP1, EMC10, AAMP,
MYEOV, UBE2S, CNNM2, TBCE, PIK3CA, RIDA, OSBP, INO80B-WBP1, ABI1, RACGAP1, POU2F1, DCAF10, UTP23, MAD2L1BP, GATC, LATS1, BBC3, CWF19L1, HOXB6, IRF3, LAMTOR2, LOC728752, TMEM33, TYW1, RHOB,
CDK4, FAF2, SDHAF3, COPS5, ZCWPW1, KLLN, TMEM183BP, H2BP1, SNORD32A, MTM1, OTUD7B, AAAS, SNAR-B1, CTNS, MANBAL, OPN3, STX10, STAT3, ZNF598, TMED9, ERAL1, SSBP1, ZBED1, MRPL15, ODAD4,
CLASRP, HSP90AB1, ZNF567, ZNF7, JMJD4, NUP107, OPA3, EXO1, GPATCH8, H2AC18, MSTO2P, NCOA7, CDK12, ZNF485, ZNF233, H2BC26, TGFB2, FRG1, BSCL2, GPX8, FGF7P3, DDRGK1, WDR25, DAP3, UBE2F-SCLY,
USE1, ZNF354A, MEX3A, MPHOSPH10, SYNJ2BP, ZNF32, PLAUR, TTC9C, ERC1, ZGPAT, MIR3190, RANGAP1, INO80B, DENND3, MST1, DVL2, TBCB, MALSU1, WBP11, RNASEH1, CBX4, NRF1, NOL10, CALR3, PIP4K2B,
ATP5MC1, TTC13, LOC388242, CIDECP1, DPP8, SSR2, TBX3, TRMU, C11orf68, BNIP1, TOMM6, NPM1, GPRC5A, PQBP1, EIF2S3, RRP15, PPRC1, SNHG11, UBA52, CHCHD3, UCHL1, TMED1, PUS3, LSM3, SCAMP1,
HNRNPUL2-BSCL2, ETV6, ZNF148, LZTS2, TMEM214, FCSK, BIRC6, NR6A1, ZNF24, ZFP91, IFT70A, H2BC20P, H2AC4, DSTYK, BRPF1, ZNF180, AHNAK, SKA2, LIN7B, INAVA, ZNF37BP, TBP, PFDN4, TPM1, HNRNPUL1,
CENPT, ADNP, MRPS33, FAM13A, CDK8, LIN54, ZNF721, ANKRD36B, MUS81, MYH7B, SMAD3, RNF213, RAB26, MRPS11, EFTUD2, ERP29, ENGASE, BORCS8, DHPS, RARS1, CARS1, PRR7, ZNF589, BCL7B, NDUFAF7,
BET1, MIR3652, TRNAU1AP, ADAM17, ATG14, NBPF1, SRR, DNAJC27, CLPB, AP2M1, GTF2H2, AARS2, SSR3, C8orf44, ZNF230, CRADD, PDXDC1, NRP1, LOC644961, NUMA1, VPS4B, C17orf75, WBP1, SPAST, LINC00474,
KLC2, BAD, SS18, PLEKHG2, CHP1, CDK10, KLHL12, ALKBH3, FAF1, LASP1, ZNF850, BRMS1L, CRTC2, UBE2B, TTLL7, B3GALNT2, RAB34, MYC, FAM161A, AGFG2, ADGRF3, SCRN2, KNL1, JOSD2, RPL37A,
WEE1, EGLN2, TLE4, NAGLU, RPL6, LRCH4, DIABLO, PLA2G4C, RICTOR, PRPF38A, LZIC, DNM1L, CUTC, ZNF146, CT62, MBLAC2, XPC, ZNF285, PRUNE1, XRN2, CUEDC2, AKAP8, RNU6ATAC, RPL12, SNORD65,
MIGA1, PABIR1, LOC283922, PDCL, GTF2E2, TYW2, MIR1915, B3GAT3, ZMAT2, GALK2, HTRA2, KBTBD6, SNAPC4, C19orf33, SHMT2, ACTR6, ZNF417, WBP2, TMUB1, ZFPL1, BBS10, CDCA7, DNAJB2, DDX18, UBC,
MCMBP, SCAF1, HSD11B1L, APRT, VPS29, PPP1R14A, ZNHIT2, ALDH3A1, TMEM105, SRP9, RHOQ, PPP1R37, LARS2, THAP10, AHI1, PDCD6IP, PPP1R12B, FAM32A, ABL1, RAD51, C1orf159, EHMT1, NUP62, SDF4, POLH,
MTMR9, SPC25, FOSB, ARHGAP19, SPEF1, PARG, CD151, GRK5, SLF1, CLCF1, SEC61G, ATP1B3, GABPB1, ARL6IP6, ZNF614, OPA1, CARD8-AS1, LOC100130987, ZNF133, NAA40, WDR83OS, ST20, LHPP, SDHD, SP2,
CEP104, AKT2, ACTR1B, SHC1, MIR3124, HSPA1L, PIGF, TCF12, SRSF7, FUS, SPRING1, DDX46, ZNF286B, PSMB3, ZNF25, ERI3, ABCC5, TMCO6, CD320, MTFP1, PSMD12, ATP5F1B, RPS27L, HYAL2, GOT1,
RAB4B-EGLN2, COX20, COQ3, TXLNG, MIR4530, CCT6B, ALKBH6, PFN2, LIG1, AHI1-DT, MORN2, DECR2, FRA10AC1, NCBP2, FLJ37035, C8orf76, TVP23B, ID1, CCT3, VTRNA1-3, TMEM267, G6PD, C1orf74, RNFT1, NAA50,
ZSCAN21, ARMC7, CCDC150, TMEM237, PDCD6, RBL1, RLIG1, ZNF300, SFXN5, MDM4, ZNF691, TFAP4, CTF1, SNORD68, POLDIP2, RBM39, ZNF74, VASP, BOD1, KLHDC10, TMEM91, GTF2F1, MRPL20, ZNF277, LY6K,
KIF15, SEC22B, EXOC7, EID2B, COPA, ANKRD13A, GUK1, KCTD10, SNORD45C, TSLIG3C, NCBP1, PPME1, AURKAIP1, DRC7, ZBTB37, CMPK1, HDGF, PPP1R13L, RBM42, SRRM2, YME1L1, SLC25A35, SNORA65, ZBED8, CRYZL1,
SNORD36B, WDHD1, PURG, NCAPD2, ZNF200, BCAS3, MYL12A, PTPN1, FDXACB1, SNORD114-26, PRMT7, BLTP2, RIF1, RPL13, FBXO17, STARD10, IGFBP3, C3orf18, ATP2A2, SLC16A3, TNS3, OSBPL11, CHMP1A, GFM1, RAB35,
TTI1, ZNF10, POLD3, DCUN1D4, NR2C2, SLC38A10, TIGD5, MPG, TOMM40, LENG8, ANAPC1, P4HA1, GPAA1, MYL6, BDP1, SENP7, COPZ1, SPATA33, ECI1, RSU1, SNORA13, LINS1, ATF7IP, POLR1G, KANSL3,
FANCG, STAMBP, MCM8, PRPF19, LYRM1, GIT2, FAM135A, COX7A2, CLPP, USP15, ASCC1, MLPH, NAA38, GOLGA4, CCDC77, ISG20L2, PEPD, MIR3654, EIF4B, DUSP1, C6orf52, ZYX, SNORD75, TRIP4, MZF1,
SMN1, ASXL1, MAPKAP1, APBA3, PIF1, PPP1R15B, FPGS, ZNF585A, ABT1, GADD45B, NAA35, DGAT2, C7orf25, PPP6R1, LOC100131564, ARHGAP11A, ATXN2L, QTRT2, EIF2S1, MDH2, TMEM109, MRPS31, KRR1, SRSF5, PALB2,
NOXA1, SNRPF, TIMM8B, PWP1, MIR4738, PSMC3, BORCS8-MEF2B, UBR2, VRK1, BRCA1, PEX11B, DCTPP1, ZNF566, OGFOD1, RARB, VPS4A, ZNF687, C1orf56, EIF3A, VAPA, PSMB10, SNORD12C, FCHSD2, DPM2, NSMCE2,
SNAR-A6, EIF2B4, BCL2L12, TMA16, MBTPS2, GIPC1, RAC3, TIGD6, CWC25, SREBF1, RPL27, FOSL1, TOE1, DYNC1I2, C1RL-AS1, MRPL24, MAD1L1, CCDC137, VPS25, SNORD33, CMC2, RINT1, DCTN2, GCNT3, BANP,
CIAO3, ACTR3, SNORA70, NFKB2, PSMC4, DBIL5P, CFAP36, EXOC8, CYB5D2, IGFBP4, FBXW11, SETD5, MIS12, ATP6AP1, SERTAD3, MTERF1, EMC7, BCL7A, PRR19, EIF4E2, MITD1, H2BC12, HOOK2, ZFAND3, PLAA,
VCPIP1, PSMA6, SNAR-A5, AFF4, ZNF740, GLOD4, HPS5, RPRD1B, IGFBP6, CTU1, TIPIN, CENPBD1P, ANKHD1, GOSR2, RGS5, SKAP2, EEF1B2, INTS5, POLR3D, MARCHF8, MITF, ZCCHC3, NEDD8-MDP1, IDH3B, MCM3,
BZW2, B4GALT4, PDE7A, KBTBD4, HINT2, CIZ1, EIF1, ANAPC15, DQX1, EIF3K, RPL32, TMEM150A, PCED1A, MIR1204, MAP2K5, SEC13, SNORD4B, ZNF354B, BMS1, HSPA13, OSGEPL1, NMRAL2P, EI24, CREB3, H3C1,
ZBED8L, H2AZ1, CDK5, BCS1L, UBE2D2, DCAF7, KPNB1, ALG2, MRPL36, ZNF252P, IFIT3, RNFT2, ENO1-AS1, SCRIB, TMEM260, RAB8B, ANAPC2, ARV1, AIDA, NMNAT1, SLC38A9, TAF6L, ASAP1, TTC33, SKIL,
EML2, NSUN2, SNAR-A10, NACC1, ELOC, LSM12, LOC440028, ZNF584, DALRD3, R3HCC1L, DHX29, COQ4, PCID2, MYL12B, IGFLR1, LARS1, WASHC3, YY1AP1, SMC6, SRSF10, UTP11, RPS23, HAPLN3, POLK, FBXO31,
ZSCAN25, SLC35A1, IGF2BP1, PRPF6, LRRC37A3, ITCH, NDUFB2, ODAD3, TRIM47, TRMT10A, CAND1, C15orf61, PVT1, CAPN2, TAOK2, AKR1B15, GGN, ZBTB11, APTX, RPS11, CFAP68, ERLIN2, HMGXB3, H4C4, XTBD1,
CFAP65, CD2BP2, WDR81, ZNF780B, TRAPPC1, TMSB10, AIP, MPI, C1orf35, MRPS16, BPNT1, IST1, MIR3191, GBF1, CEP170, TMEM248, PCGF1, GANC, JAG1, AKR1B10, ERCC1, ZC3H11A, FHIT, SNORD48, APOLD1,
ERCC5, RPN2, ADISSP, ZBTB26, ELP6, G3BP1, ZFP14, SF3A1, DDA1, USP5, YJU2, KDM5A, GPATCH4, HEATR5A, SLC33A1, PSMC3IP, CTNNA1, MIR632, ZNF112, TNRC18, PCNA-AS1, METTL8, ZNF747, SCARNA13, CDK1,
ZNF839, ZNF219, HMBOX1, ATG3, METAP2, ENKD1, CDC73, YKT6, DPY19L4, POMZP3, ANKIB1, NARF, APOE, CFAP97D1, SLC35E2A, CFLAR, DENR, STEEP1, GORAB, ZNF418, MRPL30, CHD2, NELFB, RPL38, FBXO15,
KNTC1, RAP2B, STUB1, FAABTP, GET4, LOC100288842, ALDH7A1, TMUB2, SZRD1, NME1-NME2, RPL23A, G6PC3, SLBP, SLC25A44, FERRY3, ERBB3, LETMD1, PBLD, AJM1, MCM7, C5orf15, MTHFD2, AQR, ISG20, STK16,
TARS1, TIA1, IQCE, DNAJC30, RPL7, ZNF749, NME1, GPT2, MINDY1, UBE2Q1, RPL36, TOP2A, PAXIP1, LEO1, LOC100287944, ZNF184, MFAP3, NDST2, ULK1, CBX2, DLG2, UQCC6, MTERF4, TMEM87A, PCNX3,
EFCAB13, RNF216P1, SHKBP1, MIR3913-1, RSRC1, SMIM13, ISCU, SRI, IZUMO1, LINC00111, SLC25A28, GTF3C5, CLEC11A, BLVRB, AMMECR1L, POLR3K, P3H4, RAD51C, TMBIM6, MIR3656, ATG16L1, RPS19, TOR2A, SCARNA16, MIF4GD,
DNAJC28, PRPF31, MATCAP2, SNHG9, MGAT1, DUSP12, ARPP19, MFN1, H2AC21, RBKS, HSP90B1, ACYP2, DPH1, SUPT16H, CDC25B, TRAF7, STAT6, VTRNA1-2, LOC100630923, NUBP1, MRNIP, CENPF, MRPL45P2, SAR1B, PCBP2,
STK11IP, LRPPRC, CIPC, FIBP, GFUS, NSUN5P1, SLMAP, ATF6B, CIAO1, TNFRSF10B, INO80, SNHG20, BACC1, NARS1, PTRHD1, FUT2BP, MRPS27, C19orf81, BRI3BP, SNORD43, ABLIM2, MED9, CATSPERZ, RPRD2, TEX14,
SPAG7, LOC100288181, CLCN2, LCMT1, NKIRAS1, DHDDS, MRPL47, HCG11, SLC25A45, DDX21, CYRIB, RNU4ATAC, C11ORF48, ZNF221, SNAR-A4, MACROD1, JADE2, CPSF4, MIR4523, MIR4784, CCNT1, RIBC1, NDUFS3, GLE1, KCTD21
